Compound: GNF-PF-4864
Species: Homo sapiens
Database: DGIdb

Targets (6):
- APOBEC3F (apolipoprotein B mRNA editing enzyme catalytic subunit 3F): DTC
- EHMT2 (euchromatic histone lysine methyltransferase 2): DTC
- FEN1 (flap structure-specific endonuclease 1): DTC
- GFER (growth factor, augmenter of liver regeneration): DTC
- IDH1 (isocitrate dehydrogenase (NADP(+)) 1): DTC
- NFE2L2 (NFE2 like bZIP transcription factor 2): DTC
